# IMP dehydrogenase activity

Organism: Schizosaccharomyces pombe
Source: Gene Ontology annotations
Aspect: molecular function
Evidence codes: IBA biological aspect of ancestor; IDA direct assay; IEA electronic annotation

Catalysis of the reaction: inosine 5'-phosphate + NAD+ + H2O = xanthosine 5'-phosphate + NADH + H+.

Genes annotated directly (1):
- gua1 (IMP dehydrogenase Gua1): enables, IDA PMID:4309177; IEA; IBA

Identifier: GO:0003938
Parent terms: is a oxidoreductase activity, acting on the CH-OH group of donors, NAD or NADP as acceptor
